# ZNF677 (zinc finger protein 677)

Organism: Homo sapiens
Source: ChEA3, Enrichr query co-occurrence library
Content: the 300 genes that most often appear with the factor in gene lists submitted for enrichment analysis

Co-occurring genes (298):
ZNF626, ZNF135, PXDN, ZIK1, ZNF667, EGR1, ZNF528, FGFR1, DLEC1, NCOA3, ZSCAN18, ZNF415, ZNF578, ZNF502, ZNF471, ZNF43, KIT, CHD6, ABCB1, ZNF154, ZNF793, ZNF486, GABRB3, ZNF880, CCND2,
ZNF85, DDR2, ZNF542P, ZNF253, DCLK1, ZNF788P, RIPOR2, ARHGAP42, OLFM1, AKAP12, EPAS1, ZNF93, ZNF418, DSEL, CXCL10, ZFP28, AURKB, SMIM29, ZNF354C, FAT4, SOCS2, PCDHB16, TCF7L2, LIFR, CADPS2,
GALNTL6, NPRL3, ZNF331, ZNF501, PLXDC2, ZNF682, ZNF83, THBS1, HOOK1, HOOK2, ZNF568, CD36, CXCL12, DPYSL2, ZNF347, ZNF470, PKN1, MYLK, ZNF781, COLEC11, TFPI, ZNF610, PCDH9, ZNF665, LHFPL3,
AASS, ZNF649, ZNF256, ZNF529, CFH, BCL11A, RYR2, UCHL1, NAP1L3, ZNF681, NPTX2, MSRB3, TSPYL5, ZNF521, ZNF506, TNS1, MYL9, TXNIP, TSPAN2, PCDHGA5, NRXN3, PDZD2, CAVIN2, CPA4, NFIB,
ADD2, ZBTB16, GFRA1, ZNF90, ZNF844, RUNX1T1, GAS7, ID4, ZNF300, PTP4A3, SGK3, NIBAN1, PROM1, NR3C2, CD200, NRXN1, MAN1C1, MEST, F2R, LIMCH1, DDX11, TSHZ3, CYYR1, PRKG1, ZNF107,
OSER1, KIF5C, MECOM, CLDN11, BHLHE40, SFRP1, CPED1, ZNF208, ZNF662, VCAN, CDO1, POLR1G, SESN3, FADS1, LGALSL, ZNF426, ZNF132, GUCY1A1, JAM3, ZNF708, ZNF814, ZNF229, CYBRD1, PHGDH, SEMA6A,
CTSF, LRIG1, COL5A1, ZNF483, GPM6B, ADCY2, OTX2, CUX2, PPP1R14A, RORA, NEFH, MEF2C, ZNF738, NEGR1, PRDM16, RELN, PDGFRA, CRISPLD2, ZNF273, ZEB2, ZFP42, PTCH1, ST6GAL2, CYP1B1, PREX2,
SERPINB8, PDPN, XYLT1, FXYD6, USP44, GHR, FGD4, PGM5, VLDLR, HHAT, MAGI2, CHEK2, TGFBR3, SNRPN, THRB, SORBS1, ZNF737, ZNF585A, MRTFA, HERC5, ZFP82, EFEMP1, GCNT2, CCDC80, ZNF429,
ZNF493, ZNF320, ZNF439, ZNF257, ZNF850, KDR, SLCO4C1, SYNPO2, SLIT2, FZD9, HIF3A, RBMS3, TRIM58, ZNF423, IFI44L, CACHD1, CREB5, TMTC1, PEG3, DMD, UTRN, FOS, EDNRB, SHISA9, ZNF91,
POLR1B, BACH2, SHANK2, KLF2, SYNE1, GPX3, ZNF678, IL6R, ZNF829, ZNF334, PRKCB, FMO4, UNC5D, TIMP3, RAB37, DOK6, PTGIS, LPAR1, PDE4B, CTTNBP2, ITPR1, SOX5, LRCH4, CHRDL1, POPDC1,
ZFP3, GJD3, ZFPM2, SATB1, CDH4, ANK2, SPATA6, TINAGL1, PDE1C, RARRES2, NDN, MICU3, NAP1L2, SELENOP, ZBTB20, PIEZO2, PLPPR3, DAPK1, MPPED2, PCDH7, MLF2, NRG1, PDGFD, ARHGAP20, DDX25,
TPM1, MEIS1, ABLIM1, VIM, FOSB, AKR1B1, MYH11, ADAMTS1, ZNF345, DHX15, ANTXR2, RGMA, TENM1, FLI1, PPM1H, JAM2, SETBP1, PCDHB15, ZNF585B, ZNF454, ZNF492, NBEA, VSIG2
